Organism: Homo sapiens
Source: MSigDB 2026.2.Hs, GO biological process

Members (28):
ADGRG6, BMP10, BMP5, BMP7, BMPR1A, DLL4, ENG, FBN2, FHL2, FKBP1A, FOXH1, GREM1, HEY1, HEY2, MED1, NACA, NOG, NOTCH1, NRG1, RBP4, RBPJ, RHOA, S1PR1, SEMA4D, TEK,
TGFB2, TGFBR1, TGFBR3

Set: GOBP_TRABECULA_MORPHOGENESIS
trabecula morphogenesis
Exact source: GO:0061383
